Organism: Mus musculus
Source: Gene Ontology annotations
Aspect: molecular function
Evidence codes: IBA biological aspect of ancestor; IEA electronic annotation; ISO sequence orthology; NAS non-traceable author statement

Genes annotated directly (6):
- Fpr1: enables, ISO; IEA
- Hmgb2 (high mobility group box 2): enables, IEA; ISO
- S100a13 (S100 calcium binding protein A13): enables, IBA; ISO
- S100a4 (S100 calcium binding protein A4): enables, IBA; IEA; ISO
- S100a7l2 (S100 calcium binding protein A7 like 2): enables, IBA
- S100b (S100 protein, beta polypeptide, neural): enables, IBA; ISO; IEA

Genes annotated directly: enables, ISO (5):
- App (amyloid beta precursor protein)
- Hmgb1 (high mobility group box 1)
- Fpr3
- Fpr2
- S100a7a (S100 calcium binding protein A7A)

Complexes and other annotated entities (3):
- Calprotectin heterodimer: enables, NAS PMID:25597447
- Calprotectin heterotetramer: enables, NAS PMID:25597447
- S100A9 complex: enables, NAS PMID:23123827

GO term: RAGE receptor binding
Binding to a RAGE receptor, the receptor for advanced glycation end-products.
Identifier: GO:0050786
Synonyms: advanced glycation end-product receptor binding
Parent terms: is a signaling receptor binding
